Organism: Mus musculus
Source: miEAA, miRPathDB GO Biological process mature

microRNAs (7):
mmu-miR-135a-5p, mmu-miR-466n-3p, mmu-miR-125b-2-3p, mmu-miR-669m-3p, mmu-miR-133b-3p, mmu-miR-3074-1-3p, mmu-miR-135b-5p

microRNA set: reproductive structure development
